Organism: Bos taurus
Source: Gene Ontology annotations
Aspect: molecular function
Evidence codes: IEA electronic annotation; ISS sequence or structural similarity

Genes annotated directly (2):
- E2F8 (E2F transcription factor 8): enables, ISS; IEA
- E2F7 (E2F transcription factor 7): enables, ISS; IEA

Genes annotated directly: enables, IEA (6):
- HES1 (hes family bHLH transcription factor 1)
- HIF1A (hypoxia inducible factor 1 subunit alpha)
- HSF5 (heat shock transcription factor 5)
- NR6A1 (nuclear receptor subfamily 6 group A member 1)
- SMAD3 (SMAD family member 3)
- TWIST1 (twist family bHLH transcription factor 1)

Further genes annotated to more specific terms (182):
HEYL, AEBP1, ZNF892, MLX, ZC3H11A, IRX3, HINFP, NR2E1, PRDM12, ZNF175, YY1, ZGPAT, ZNF750, TBX15, TGIF1, NFIL3, TBX21, RELA, ZEB2, VAX1, ZEB1, HOXA2, MYPOP, IRX5, ZBTB12,
ZBTB8A, NACC2, FOXP3, ZNF148, KLF8, KLF16, ZNF354C, VAX2, SREBF2, IRX2, PPARD, POU6F1, CUX2, ZBTB17, CC2D1A, NR2C1, ZBTB37, MLXIPL, ZKSCAN7, ZBTB6, PROX2, ZBED2, ZBTB32, BCL11A, E4F1,
ZBTB21, IRX1, HAND1, FOXP1, PRDM1, HEY2, POU4F1, ZNF512B, DACH1, CEBPB, ZNF281, ZBTB4, SNAI2, PURB, MNT, NKX6-2, FOXQ1, IRF8, TFEC, FOXO3, POU4F2, HEY1, NR3C1, MSC, HOXD9,
LOC100296121, A0A3Q1LQF9, KCNIP3, SKIL, MAFK, ZFHX3, MYT1L, SNAI3, TFAP2A, THAP11, TRPS1, GLIS2, INSM1, HESX1, TCFL5, NKX3-2, HHEX, TGIF2, MYC, ASCL1, ZBTB46, FOXP4, SCRT1, HIC1, FOXP2,
LOC132342110, SP5, SAMD7, ZNF134, JDP2, ELK3, NEUROG3, SMAD5, VSX2, TCF21, PROX1, NFX1, ZNF652, PRDM2, PPARG, LOC112442214, ZNF746, CC2D1B, CDX2, HIVEP1, HELT, IRX6, CREB3L1, HMX1, NR2F6,
ZNF76, ZNF217, ZBTB26, GTF2IRD1, DEAF1, ZNF711, ERF, FOXR1, RESTB, ZBTB2, TBX2, ZNF263, NFATC3, DMBX1, ASCL4, E2F6, ZBTB5, BHLHE41, NKX6-3, GATA3, MYNN, PRDM16, TNFRSF6B, ZBTB39, MKX,
ZNF688, BACH1, FEZF1, HOXB13, BHLHE40, ETV3, ASCL2, BCL6, HOXB8, JUN, ZBTB14, ZNF605, ASCL5, ARX, FOXK1, GLIS1, NFE2L1, ZC3H8, SNAI1, NANOG, NR2F1, TFAP2C, ZBTB10, HES6, ZBTB24,
ZNF829, ASCL3, ZBTB34, EN1, FERD3L, PRDM5, PAX4

GO term: DNA-binding transcription repressor activity
A DNA-binding transcription factor activity that represses or decreases the transcription of specific gene sets.
Identifier: GO:0001217
Parent terms: is a DNA-binding transcription factor activity
Child terms with annotated genes: DNA-binding transcription repressor activity, RNA polymerase II-specific (183)
